Organism: Candida albicans SC5314
Source: Gene Ontology annotations
Aspect: biological process
Evidence codes: IEA electronic annotation

Genes annotated directly (1):
- AVT4 (Avt4p): acts upstream of or within, IEA

GO term: L-lysine transmembrane export from vacuole
The directed movement of L-lysine out of the vacuole, across the vacuolar membrane.
Identifier: GO:0089707
Parent terms: is a amino acid transmembrane export from vacuole; is a L-lysine transmembrane transport
